Organism: Homo sapiens
Source: Enrichr library Rare Diseases GeneRIF Gene Lists
Set type: genes associated with a disease
Resource: https://www.ncbi.nlm.nih.gov/gene/about-generif

Genes (27):
- HLA-DRB1 (major histocompatibility complex, class II, DR beta 1)
- CYP21A1P (cytochrome P450 family 21 subfamily A member 1, pseudogene)
- CYP2C19 (cytochrome P450 family 2 subfamily C member 19)
- POR (cytochrome p450 oxidoreductase)
- MC2R (melanocortin 2 receptor)
- CYP21A2 (cytochrome P450 family 21 subfamily A member 2)
- NR1I3 (nuclear receptor subfamily 1 group I member 3)
- TNXB (tenascin XB)
- AKR1C3 (aldo-keto reductase family 1 member C3)
- C4B (complement C4B (Chido/Rodgers blood group))
- IGF1 (insulin like growth factor 1)
- CYP17A1 (cytochrome P450 family 17 subfamily A member 1)
- VDR (vitamin D receptor)
- AGTR1 (angiotensin II receptor type 1)
- CYP11B2 (cytochrome P450 family 11 subfamily B member 2)
- HLA-B (major histocompatibility complex, class I, B)
- TNFSF11 (TNF superfamily member 11)
- HSD3B2 (hydroxy-delta-5-steroid dehydrogenase, 3 beta- and steroid delta-isomerase 2)
- AR (androgen receptor)
- C4A (complement C4A (Chido/Rodgers blood group))
- NR3C1 (nuclear receptor subfamily 3 group C member 1)
- ADIPOQ (adiponectin, C1Q and collagen domain containing)
- TNFRSF11B (TNF receptor superfamily member 11b)
- CYP3A4 (cytochrome P450 family 3 subfamily A member 4)
- IGFBP3 (insulin like growth factor binding protein 3)
- CYP11B1 (cytochrome P450 family 11 subfamily B member 1)
- LEP (leptin)

Gene list: 21-hydroxylase deficiency
